Curated Gene Ontology annotations of one organism
Evidence codes: EXP inferred from experiment; IDA direct assay; IMP mutant phenotype; ISS sequence or structural similarity

3'-5' DNA helicase activity (molecular function, GO:0043138)
- mph1 (ATP-dependent DNA helicase mph1): enables, ISS

6-methylsalicylic acid synthase activity (molecular function, GO:0050641)
- atX (6-methylsalicylic acid synthase): enables, IMP PMID:25265334

ATP hydrolysis activity (molecular function, GO:0016887)
- spb4 (ATP-dependent rRNA helicase spb4): enables, ISS
- ino80 (Chromatin-remodeling ATPase INO80): enables, ISS
- rrp3 (ATP-dependent rRNA helicase rrp3): enables, ISS
- mph1: enables, ISS

L-tryptophan 2,3-dioxygenase activity (molecular function, GO:0004833)
- tpzB (Indoleamine 2,3-dioxygenase tpzB): enables, ISS

NADH dehydrogenase activity (molecular function, GO:0003954)
- cbr1 (NADH-cytochrome b5 reductase 1): enables, ISS

NADPH-hemoprotein reductase activity (molecular function, GO:0003958)
- CYP505E3 (Self-sufficient cytochrome P450 monooxygenase CYP505E3): enables, EXP PMID:32147902; enables, EXP PMID:36607403

aconitate decarboxylase activity (molecular function, GO:0047613)
- cad1 (Cis-aconitate decarboxylase): enables, IDA PMID:31548418; enables, EXP PMID:18584171

alpha-L-arabinofuranosidase activity (molecular function, GO:0046556)
- abfA (Probable alpha-L-arabinofuranosidase A): enables, ISS
- abfB (Probable alpha-L-arabinofuranosidase B): enables, ISS

aminopeptidase activity (molecular function, GO:0004177)
- ATEG_06861 (Leucine aminopeptidase 2): enables, ISS

arabinogalactan endo-1,4-beta-galactosidase activity (molecular function, GO:0031218)
- galA (Probable arabinogalactan endo-beta-1,4-galactanase A): enables, ISS

cutinase activity (molecular function, GO:0050525)
- ATEG_03640 (Probable cutinase 5): enables, ISS
- ATEG_08433 (Probable cutinase 1): enables, ISS
- ATEG_07810 (Probable cutinase 2): enables, ISS
- ATEG_04791 (Probable cutinase 3): enables, ISS
- ATEG_02133 (Probable cutinase 4): enables, ISS

cysteine-type deubiquitinase activity (molecular function, GO:0004843)
- creB (Probable ubiquitin carboxyl-terminal hydrolase creB): enables, ISS

cytochrome-b5 reductase activity, acting on NAD(P)H (molecular function, GO:0004128)
- cbr1: enables, ISS

cytochrome-b5 reductase activity, acting on NADH (molecular function, GO:0090524)
- cbr1: enables, ISS

dihydroxy-acid dehydratase activity (molecular function, GO:0004160)
- astD (Dihydroxy-acid dehydratase astD, mitochondrial): enables, EXP PMID:29995859; enables, ISS

endo-1,4-beta-xylanase activity (molecular function, GO:0031176)
- xlnA (Probable endo-1,4-beta-xylanase A): enables, ISS
- xlnC (Probable endo-1,4-beta-xylanase C): enables, ISS

epoxide hydrolase activity (molecular function, GO:0004301)
- ATEG_06861: enables, ISS

feruloyl esterase activity (molecular function, GO:0030600)
- faeB-2 (Probable feruloyl esterase B-2): enables, ISS
- faeB-1 (Probable feruloyl esterase B-1): enables, ISS

flavin-dependent halogenase activity (molecular function, GO:0140907)
- gedL (Sulochrin halogenase gedL): enables, IDA PMID:24009710

galacturan 1,4-alpha-galacturonidase activity (molecular function, GO:0047911)
- pgaI (Probable endopolygalacturonase I): enables, ISS

glucan exo-1,3-beta-glucosidase activity (molecular function, GO:0004338)
- exgD (Probable glucan 1,3-beta-glucosidase D): enables, ISS
- exgA (Probable glucan 1,3-beta-glucosidase A): enables, ISS

glutathione transferase activity (molecular function, GO:0004364)
- ataIMG (Trimodular acetylaranotin synthesis protein ataIMG): enables, EXP PMID:23586797

hydrolase activity, acting on ester bonds (molecular function, GO:0016788)
- lovG (Dihydromonacolin L-[lovastatin nonaketide synthase] thioesterase): enables, IDA PMID:23653178

indoleamine 2,3-dioxygenase activity (molecular function, GO:0033754)
- tpzB: enables, ISS

inositol hexakisphosphate 3-phosphatase activity (molecular function, GO:0016158)
- phyA (Phytase A): enables, EXP PMID:9925555

iron-sulfur cluster binding (molecular function, GO:0051536)
- nar1 (Cytosolic Fe-S cluster assembly factor nar1): enables, ISS

lovastatin nonaketide synthase activity (molecular function, GO:0050637)
- lovC (Lovastatin nonaketide synthase, enoyl reductase component lovC): enables, EXP PMID:10334994
- lovB (Lovastatin nonaketide synthase, polyketide synthase component): enables, EXP PMID:10334994; enables, EXP PMID:10381407; enables, EXP PMID:23023987

mRNA dihydrouridine synthase activity (molecular function, GO:0106414)
- dus3 (tRNA-dihydrouridine(47) synthase [NAD(P)(+)]): enables, ISS

mannosyl-oligosaccharide 1,2-alpha-mannosidase activity (molecular function, GO:0004571)
- mns1B (Probable mannosyl-oligosaccharide alpha-1,2-mannosidase 1B): enables, ISS

metallocarboxypeptidase activity (molecular function, GO:0004181)
- ecm14 (Inactive metallocarboxypeptidase ecm14): NOT enables, ISS

obsolete questin monooxygenase (NADPH) activity (molecular function, GO:0050246)
- gedK (Questin hydroquinone dioxygenase gedK): enables, EXP PMID:3182756

oxidoreductase activity, acting on paired donors, with incorporation or reduction of molecular oxygen, reduced flavin or flavoprotein as one donor, and incorporation of one atom of oxygen (molecular function, GO:0016712)
- CYP505E3: enables, EXP PMID:32147902; enables, EXP PMID:36607403

pectin lyase activity (molecular function, GO:0047490)
- pelF-2 (Probable pectin lyase F-2): enables, ISS
- pelF-1 (Probable pectin lyase F-1): enables, ISS
- pelA (Probable pectin lyase A): enables, ISS

polygalacturonase activity (molecular function, GO:0004650)
- pgaI: enables, ISS
- pgxC (Probable exopolygalacturonase C): enables, ISS
- pgxB (Probable exopolygalacturonase B): enables, ISS
- pgaX (Probable exopolygalacturonase X): enables, ISS

polynucleotide 5'-hydroxyl-kinase activity (molecular function, GO:0051731)
- grc3 (Polynucleotide 5'-hydroxyl-kinase grc3): enables, ISS

protein homodimerization activity (molecular function, GO:0042803)
- cad1: enables, IDA PMID:31548418

protein serine kinase activity (molecular function, GO:0106310)
- atg1 (Serine/threonine-protein kinase atg1): enables, ISS
- sepH (Cytokinesis protein sepH): enables, ISS
- hog1 (Mitogen-activated protein kinase hog1): enables, ISS

rhamnogalacturonan alpha-L-rhamnopyranosyl-(1->4)-alpha-D-galactopyranosyluronide lyase activity (molecular function, GO:0046576)
- rhgB (Probable rhamnogalacturonase B): enables, ISS

signal peptidase activity (molecular function, GO:0009003)
- sec11 (Signal peptidase complex catalytic subunit sec11): enables, ISS

sterol 3-beta-glucosyltransferase activity (molecular function, GO:0016906)
- atg26 (Sterol 3-beta-glucosyltransferase): enables, ISS

transmembrane transporter activity (molecular function, GO:0022857)
- atB (Efflux pump atB): enables, IMP PMID:25265334

ubiquitin-protein transferase activity (molecular function, GO:0004842)
- hulA (Probable E3 ubiquitin-protein ligase hulA): enables, ISS

zinc ion binding (molecular function, GO:0008270)
- ATEG_06861: enables, ISS

arabinose metabolic process (biological process, GO:0019566)
- abfA: involved in, ISS
- abfB: involved in, ISS

carbon catabolite repression of transcription (biological process, GO:0045013)
- creB: involved in, ISS
- creC (Probable catabolite repression protein creC): involved in, ISS

iron-sulfur cluster assembly (biological process, GO:0016226)
- nar1: involved in, ISS

lovastatin biosynthetic process (biological process, GO:0140735)
- lovC: acts upstream of or within, IDA PMID:10334994
- lovA (Dihydromonacolin L monooxygenase LovA): acts upstream of or within, IDA PMID:21495633
- ATEG_09964 (Monacolin J acid methylbutanoyltransferase): acts upstream of or within, IDA PMID:19875080
- lovG: acts upstream of or within, IDA PMID:23653178
- lovF (Lovastatin diketide synthase lovF): acts upstream of or within, IDA PMID:21069965
- lovB: acts upstream of or within, ISS

mitochondrial electron transport, succinate to ubiquinone (biological process, GO:0006121)
- ATEG_03201 (Succinate dehydrogenase assembly factor 2, mitochondrial): involved in, ISS

pectin catabolic process (biological process, GO:0045490)
- pelF-2: involved in, ISS
- pelF-1: involved in, ISS
- pgaI: involved in, ISS
- pelA: involved in, ISS
- pgxC: involved in, ISS
- pgxB: involved in, ISS
- pgaX: involved in, ISS
- rhgB: involved in, ISS
- galA: involved in, ISS

peptide catabolic process (biological process, GO:0043171)
- ATEG_06861: involved in, ISS

polyketide biosynthetic process (biological process, GO:0030639)
- lovG: involved in, IMP PMID:23653178

positive regulation of DNA-templated transcription (biological process, GO:0045893)
- xlnR (Xylanolytic transcriptional activator xlnR): involved in, ISS

protein histidyl modification to diphthamide (biological process, GO:0017183)
- cbr1: involved in, ISS

protein maturation (biological process, GO:0051604)
- yae1 (Protein yae1): involved in, ISS

protein transport to vacuole involved in ubiquitin-dependent protein catabolic process via the multivesicular body sorting pathway (biological process, GO:0043328)
- hulA: involved in, ISS

protein ubiquitination (biological process, GO:0016567)
- hulA: involved in, ISS

protein-FAD linkage (biological process, GO:0018293)
- ATEG_03201: involved in, ISS

rRNA processing (biological process, GO:0006364)
- grc3: involved in, ISS

regulation of protein ubiquitination (biological process, GO:0031396)
- creD (Probable HECT-type ubiquitin ligase-interacting protein creD): involved in, ISS

regulation of secondary metabolic process (biological process, GO:0043455)
- atF (Terreic acid cluster-specific transcription factor atF): involved in, IMP PMID:25265334

secondary metabolite biosynthetic process (biological process, GO:0044550)
- atA (6-methylsalicylate 1-monooxygenase atA): involved in, IMP PMID:25265334
- atC (Glucose methanol choline oxidoreductase atC): involved in, IMP PMID:25265334
- atE (Cytochrome P450 monooxygenase atE): involved in, IMP PMID:25265334
- atX: involved in, IMP PMID:25265334
- atD (Epoxidase atD): involved in, IMP PMID:25265334
- atG (Cytochrome P450 monooxygenase atG): involved in, IMP PMID:25265334
- gedL: acts upstream of or within, IDA PMID:24009710

tRNA wobble base 5-methoxycarbonylmethyl-2-thiouridinylation (biological process, GO:0002926)
- cbr1: involved in, ISS

transmembrane transport (biological process, GO:0055085)
- atB: involved in, IMP PMID:25265334

ubiquitin-dependent protein catabolic process (biological process, GO:0006511)
- creB: involved in, ISS

xylan catabolic process (biological process, GO:0045493)
- xlnA: involved in, ISS
- xlnR: involved in, ISS
- xlnC: involved in, ISS

Golgi lumen (cellular component, GO:0005796)
- tyrP (Tyrosinase P): located in, EXP PMID:27133313; located in, EXP PMID:29270299

cytoplasm (cellular component, GO:0005737)
- atg1: located in, ISS
- ATEG_06861: located in, ISS
- iml2 (Inclusion body clearance protein iml2): located in, ISS
- yae1: located in, ISS
- melA (Aspulvinone E synthetase melA): located in, EXP PMID:29270299
- sfh5 (Phosphatidylinositol transfer protein sfh5): located in, ISS
- hulA: located in, ISS
- atg26: located in, ISS
- dus3: located in, ISS

endoplasmic reticulum lumen (cellular component, GO:0005788)
- tyrP: located in, EXP PMID:27133313; located in, EXP PMID:29270299

endoplasmic reticulum membrane (cellular component, GO:0005789)
- sfh5: located in, ISS
- atg2 (Autophagy-related protein 2): located in, ISS
- sec11: located in, ISS

extracellular region (cellular component, GO:0005576)
- ATEG_03640: located in, ISS
- pgaI: located in, ISS
- ATEG_08433: located in, ISS
- abfA: located in, ISS
- eglD (AA9 family lytic polysaccharide monooxygenase A): located in, ISS
- abfB: located in, ISS
- pgxC: located in, ISS
- xlnC: located in, ISS
- pgxB: located in, ISS
- ATEG_07810: located in, ISS
- pgaX: located in, ISS
- ecm14: located in, ISS
- LPMO13A (AA13 family lytic polysaccharide monooxygenase A): located in, EXP PMID:27397613
- galA: located in, ISS
- ATEG_04791: located in, ISS
- ATEG_02133: located in, ISS

mitochondrial inner membrane (cellular component, GO:0005743)
- cob (Cytochrome b): located in, ISS
- ctvE (ATP synthase subunit beta, mitochondrial): located in, ISS

mitochondrial matrix (cellular component, GO:0005759)
- ATEG_03201: located in, ISS

mitochondrial outer membrane (cellular component, GO:0005741)
- cbr1: located in, ISS

mitochondrion (cellular component, GO:0005739)
- astD: located in, ISS
- cad1: located in, ISS

nucleus (cellular component, GO:0005634)
- ATEG_06861: located in, ISS
- iml2: located in, ISS
- yae1: located in, ISS
- mph1: located in, ISS
- dus3: located in, ISS

phagophore assembly site membrane (cellular component, GO:0034045)
- atg1: located in, ISS
- atg2: located in, ISS
- atg26: located in, ISS

vacuolar membrane (cellular component, GO:0005774)
- atg8 (Autophagy-related protein 8): located in, ISS

vacuole (cellular component, GO:0005773)
- ecm14: located in, ISS

Organism: Aspergillus terreus NIH2624
